Organism: Candida dubliniensis CD36
Source: Gene Ontology annotations
Aspect: biological process
Evidence codes: IEA electronic annotation

Genes annotated directly (1):
- CST20 (mitogen-activated protein kinase kinase kinase kinase): acts upstream of or within, IEA

Further genes annotated to more specific terms (1):
- SOG2 (Sog2p)

GO term: positive regulation of establishment of bipolar cell polarity
Any process that increases the rate, frequency or extent of the establishment of bipolar cell polarity.
Identifier: GO:0061173
Parent terms: is a positive regulation of cellular process; is a regulation of establishment of bipolar cell polarity
Regulates: positively regulates establishment of bipolar cell polarity
Child terms with annotated genes: positive regulation of establishment of bipolar cell polarity regulating cell shape (1)
